Curated Gene Ontology annotations of one organism
Evidence codes: ISS sequence or structural similarity

cytoskeleton (cellular component, GO:0005856)
- E2GEY6 (Cytoskeletal beta-actin): located in, ISS

dense body (cellular component, GO:0097433)
- E2GEY6: located in, ISS

focal adhesion (cellular component, GO:0005925)
- E2GEY6: located in, ISS

plasma membrane (cellular component, GO:0005886)
- E2GEY6: located in, ISS

Organism: Oryzias dancena
